Organism: Aspergillus nidulans FGSC A4
Source: Gene Ontology annotations
Aspect: molecular function
Evidence codes: IBA biological aspect of ancestor

Genes annotated directly (3):
- ANIA_03939 (cullin culC): enables, IBA
- ANIA_10008 (cullin family protein): enables, IBA
- culA (cullin CDC53): enables, IBA

GO term: ubiquitin ligase complex scaffold activity
The binding activity of a molecule that brings together an ubiquitin ligase and an ubiquitin ligase-substrate adaptor, permitting those molecules to function in a coordinated way.
Identifier: GO:0160072
Parent terms: is a protein complex scaffold activity
